Disease: Multiple System Atrophy (MSA) with Orthostatic Hypotension
Species: Rattus norvegicus
Database: Rat Genome Database disease ontology annotations
Identifier: DOID:9007501
Parent terms: is a multiple system atrophy
Evidence codes: ISO sequence orthology

Genes annotated directly (1):
- Coq2 (coenzyme Q2, polyprenyltransferase): ISO from OMIM; ISO from ClinVar PMID:17576681
